# CREBBP (CREB binding lysine acetyltransferase)

Organism: Homo sapiens
Source: LncTarD

Positively regulated targets (1):
- HOTAIR (HOX transcript antisense RNA): Breast cancer, transcriptional regulation, cancer progression(+); PMID 23375982
